PTF1A (pancreas associated transcription factor 1a)
Homo sapiens, ChEA3 tissue library, cervix

Content: genes co-expressed with the factor in samples of this tissue

Co-expressed genes (300):
OR10G6, ABHD17AP9, AGGF1P4, AL050303.12, AP006288.1, BNIP3P6, CH17-184J24.5, CH17-60O17.4, CTD-2579N5.4, DEFB110, EI24P1, ELL2P4, FAM218BP, FTLP16, GSTA12P, GZMOP, HNRNPDP2, JCHAINP1, IGLVIV-53, IL25, KIR3DL1, KRTAP10-11, KRTAP8-1, MARK2P10, MRPL57P6,
MS4A13, MTCO3P41, MTND4LP31, MTND4P18, NANOGP3, OR10R3P, OR4A3P, OR4A45P, OR4A5, OR4A50P, OR4C13, OR4K5, OR4R2P, OR51N1P, OR52E1, OR5AK3P, OR5D17P, OR5F1, OR5I1, OR5M13P, OR9K2, PHB1P14, RARRES2P3, RARRES2P7, RP1-21P18.1,
RP1-57E3.1, RP11-104C4.2, RP11-167P23.2, RP11-179G8.1, RP11-192B18.1, RP11-21C4.5, RP11-272M24.2, RP11-313I2.6, RP11-321E2.11, RP11-323K10.1, RP11-338N12.1, RP11-368M16.8, RP11-390F10.3, RP11-408E1.1, RP11-40H19.1, RP11-497J7.1, RP11-541H12.1, RP11-560L11.1, RP11-569H17.1, RP11-56P9.6, RP11-56P9.8, RP11-622J9.1, RP11-707M1.9, RP11-93B21.1, RP11-97F8.1,
RP13-147D17.1, RP3-364H10.1, RP3-437C15.2, RP3-491M17.1, RP4-801G22.2, RP5-926E3.1, RP6-60B16.1, RPEP5, RPS14P7, TRAV8-7, TRIM51CP, UBA52P9, UBE2V1P11, VN1R33P, VN1R68P, AARS1P1, ABC12-47043100G14.2, ABC9-43961700F1.1, ABCB10P1, ABHD17AP8, AC002127.2, AC004386.3, AC004866.1, AC005042.1, AC005176.3,
AC005357.1, AC005626.3, AC006070.12, AC006133.3, AC006133.7, AC006328.1, AC006335.10, AC006335.6, AC006366.3, AC006390.4, AC006445.1, AC006499.9, AC006987.5, AC006989.2, AC007115.3, AC007274.2, AC007274.5, AC007322.1, AC007322.3, AC007322.5, AC007322.7, AC007742.3, AC007967.3, AC007967.4, AC008173.1,
AC008622.1, AC008641.1, AC008746.10, AC008984.5, AC009121.1, AC009161.1, AC009237.13, LINC03052, AC009237.4, AC009237.5, AC009237.6, AC009491.1, AC009491.2, AC009494.3, AC009892.2, AC009892.5, AC009892.9, AC009947.2, AC009965.1, AC010086.5, AC010141.1, AC010141.4, AC010141.6, AC010141.8, AC010153.3,
AC010518.2, AC010518.3, AC010655.1, AC010731.6, AC011233.2, AC011380.1, AC011998.2, AC012005.2, AC012075.1, AC012363.1, AC013269.5, AC013442.1, AC016694.2, AC016734.1, AC016907.2, AC016991.1, AC017019.1, AC018880.2, AC018892.8, AC018902.1, AC019185.3, AC022210.1, AC023128.2, AC023274.4, AC023274.6,
AC024361.1, AC026449.1, AC037482.2, AC053503.2, AC055866.1, AC062016.1, AC063956.1, AC063956.2, AC068135.1, AC068287.1, AC069499.1, AC073130.2, AC078899.4, AC079767.3, AC083939.1, AC084121.14, AC087499.8, AC087651.1, AC087651.2, AC091069.1, AC091304.1, AC092421.1, AC092601.1, AC092628.3, AC097463.2,
AC098784.1, AC103563.2, AC103563.6, AC104389.1, AC104389.2, AC104581.1, AC105009.1, AC106883.1, AC114755.2, AC126407.1, AC127391.3, AC133104.2, AC136896.2, AC151960.1, ACTR3BP1, ACTR3BP6, AE000659.41, AE000660.21, AF196972.10, AF228730.13, AF254982.2, AGGF1P5, AGGF1P6, AGKP1, AL049872.1,
AL135842.1, AL138751.1, AL158839.1, AL162426.1, AL356135.1, AL645922.1, ALDH7A1P3, ALDH7A1P4, AMELY, AP000244.11, AP000350.8, AP000435.3, AP000457.2, AP000567.27, AP001506.1, AP001888.1, APOBEC3AP1, ARAFP1, ARAFP3, ARL2BPP8, ARSDP1, ARSFP1, ATG4AP1, ATP5F1AP8, ATP5F1EP1,
ATP5MGP5, ATP6V0E1P4, AZU1P1, BNIP3P18, BNIP3P2, BNIP3P23, BNIP3P31, BNIP3P34, BPY2, BPY2B, BPY2C, BPY2DP, BRK1P2, LINC02914, C1QL1P1, CDRT15P5, C2orf69P3, C2orf69P4, CDRT15P2, CDX4, CDY1, CDY10P, CDY11P, CDY12P, CDY13P,
CDY14P, CDY15P, CDY17P, CDY18P, CDY19P, CDY1B, CDY20P, CDY22P, CDY23P, CDY2A, CDY2B, CDY3P, CDY4P, CDY5P, CDY6P, CDY8P, CDY9P, CEACAMP3, CFTRP1, CFTRP2, CFTRP3, CH17-184J24.2, CH17-184J24.3, CH17-184J24.4, CH17-212P11.6
